GO term: regulation of mitotic spindle organization
Species: Xenopus tropicalis
Database: Gene Ontology annotations
Description: Any process that modulates the rate, frequency or extent of the assembly, arrangement of constituent parts, or disassembly of the microtubule spindle during a mitotic cell cycle.
Identifier: GO:0060236
Synonyms: regulation of mitotic spindle organisation
Parent terms: is a regulation of spindle organization
Regulates: regulates mitotic spindle organization
Child terms with annotated genes: regulation of mitotic spindle assembly (5)
Aspect: biological process
Evidence codes: IBA biological aspect of ancestor; IEA electronic annotation; ISS sequence or structural similarity

Genes annotated directly (5):
- fsd1 (fibronectin type III and SPRY domain containing 1): involved in, IBA
- ankrd53 (ankyrin repeat domain 53): involved in, IBA
- tpx2 (TPX2, microtubule-associated): acts upstream of or within, IEA
- bora (bora, aurora kinase A activator): involved in, IBA
- rae1 (ribonucleic acid export 1): acts upstream of or within, ISS

Further genes annotated to more specific terms (5):
- herc1 (HECT and RLD domain containing E3 ubiquitin protein ligase family member 1)
- rpgr (retinitis pigmentosa GTPase regulator)
- tpr (translocated promoter region, nuclear basket protein)
- rcc1 (regulator of chromosome condensation 1)
- nat9 (N-acetyltransferase 9)
